# PMC9987802-pone.0282564.s002.xlsx-ABAvsHD up-GeneSymbol

Organism: Homo sapiens
Source: Enrichr library Rummagene signatures
Set type: gene sets mined from supplementary tables of open-access papers
Resource: https://rummagene.com/

Labelled up (71):
IL1A, IL6, AQP9, CTSV, CXCL6, TNFAIP6, GJB2, KRTAP5-2, SLAMF1, LY9, MMP9, ABTB3, NEU4, AMPD3, TFPI2, TNFSF15, TSC22D1, PDE4DIP, SERPINB2, TM4SF19, HBG2, CXCL2, CCL20, SLC7A11, DPYSL4,
ARHGAP10, HBG1, TNF, CCL4L1, CCL3L1, ELOVL7, CCL18, PYCR1, KANK1, CTSL, MFSD2A, IL4I1, CSF3, EPB42, CXCL5, CSF2, PSAT1, HOXB2, CXCL1, GRB10, LHFPL2, ACOD1, CXCL3, CMSS1, CCL3,
PTGS2, DDIT4L, DOCK4, F3, CCL2, SGPP2, PKIA, MYB, MMP1, TXNRD1, KMO, CCL3L3, LRRD1, MET, KRTAP5-10, RHCG, MMP10, CCL4L2, CCL4, KRTAP5-7, C2CD4B

Study: PMC9987802
